DIMETHYLCURCUMIN
Homo sapiens, DGIdb

Targets (5):
- AR (androgen receptor): cleavage; ChEMBL
- EGFR (epidermal growth factor receptor): DTC
- ERBB2 (erb-b2 receptor tyrosine kinase 2): DTC
- ERBB3 (erb-b2 receptor tyrosine kinase 3): DTC
- ERBB4 (erb-b2 receptor tyrosine kinase 4): DTC
